Organism: Homo sapiens
Source: Probes & Drugs

Targets (4):
- CA12 (carbonic anhydrase 12): biochemical pActivity 6.92
- CA1 (carbonic anhydrase 1): biochemical pActivity 7.75
- CA2 (carbonic anhydrase 2): biochemical pActivity 8.72
- CA9 (carbonic anhydrase 9): biochemical pActivity 8.68

Compound: PD241538
